# Hantavirus Infection

Organism: Homo sapiens
Source: miEAA, HMDD precursor

microRNAs (2):
hsa-mir-1973, hsa-mir-151a
